Phenotype: gonad sheath contraction rate increased
Species: Caenorhabditis elegans
Database: WormBase phenotype annotations
Description: Basal contraction rate and or peak contraction rate of the gonadal sheath is increased relative to control animals.
Identifier: WBPhenotype:0001926
Parent terms: is a gonad sheath contractions variant

Genes whose perturbation gives this phenotype (3):
- kin-2 (cAMP-dependent protein kinase regulatory subunit): (RNAi) WBPaper00027739
- goa-1 (Guanine nucleotide-binding protein G(o) subunit alpha): (RNAi) WBPaper00027739
- itr-1 (Inositol 1,4,5-trisphosphate receptor itr-1): (allele) WBPaper00031535
